# axon extension involved in axon guidance (GO:0048846)

Organism: Mus musculus
Source: miEAA, GO Annotations indirect mature

microRNAs (37):
mmu-let-7b-5p, mmu-miR-1192, mmu-miR-124-3p, mmu-miR-125b-5p, mmu-miR-146a-5p, mmu-miR-146b-5p, mmu-miR-149-5p, mmu-miR-15a-5p, mmu-miR-1894-3p, mmu-miR-200a-3p, mmu-miR-23a-3p, mmu-miR-23b-3p, mmu-miR-24-3p, mmu-miR-26a-5p, mmu-miR-3065-5p, mmu-miR-3082-5p, mmu-miR-324-3p, mmu-miR-324-5p, mmu-miR-326-3p, mmu-miR-329-3p, mmu-miR-340-5p, mmu-miR-362-3p, mmu-miR-466d-5p, mmu-miR-466f-3p, mmu-miR-466h-5p,
mmu-miR-466i-3p, mmu-miR-466i-5p, mmu-miR-466j, mmu-miR-466k, mmu-miR-466l-3p, mmu-miR-466l-5p, mmu-miR-466m-5p, mmu-miR-466n-5p, mmu-miR-495-3p, mmu-miR-5122, mmu-miR-669m-5p, mmu-miR-700-3p
